PMC6010319-aap7309 tableS1.xlsx-TET1 Low tumors-Gene Symbol TET1
Homo sapiens, Enrichr library Rummagene transcription factors

Study: PMC6010319
Set type: gene sets mined from supplementary tables of open-access papers
Resource: https://rummagene.com/

Genes (102):
ABCA13 ADGRD1 AGAP1 AHNAK ALDH1A2 ALOX5AP ANK1 ANKRD55 ANKS1B ARHGAP39 ASB4 ATF7 ATM ATP10A ATP11A BABAM2 CACNA1C CDH4 COL4A2 CORO2B CPEB4 CRPPA CYP7B1 CYTH1 DAG1
DCN DIP2C DKK2 DLC1 DNAH14 EBF1 EBF3 EDNRB EP400 EPDR1 EYA3 F7 FAM227B FERMT2 FGF1 FHIP2B FOXN3 GRIK4 HMCN2 HOMER1 HOXD4 IKZF1 ILRUN ITGA8 ITGA9
KAT6B KIAA1217 KIF26A KLHL5 KRT77 KSR1 LIPA LMLN MAP2K1 MARCHF10 MCF2L MED15 MEI4 MFGE8 MGAT5 NFATC4 NTN1 PEAK1 PIAS1 PLCB1 PLCD1 PLCE1 PPP2R3B PRDM11 PRKCE
PRPF6 PTPN23 PTPRN2 RBPMS REV3L RGL1 RGS9 RORA RYR1 SFSWAP SLC30A8 SLC45A1 SLCO3A1 SLIT3 SMAD3 SP4 STXBP6 SULF2 TEAD1 TMEM132C TMTC1 TRANK1 TREML2 TSPAN9 WDR90
XKR6 ZNF423
